# regulation of phosphatidylinositol 3-kinase/protein kinase B signal transduction

Organism: Canis lupus familiaris
Source: Gene Ontology annotations
Aspect: biological process
Evidence codes: IBA biological aspect of ancestor; IEA electronic annotation

Any process that modulates the frequency, rate or extent of phosphatidylinositol 3-kinase/protein kinase B signal transduction.

Genes annotated directly (1):
- INPP4A (inositol polyphosphate-4-phosphatase type I A): involved in, IBA

Genes annotated directly: involved in, IEA (6):
CEP55 CRNN FBXL2 MTOR RAPGEF3 RCN3

Genes annotated directly: involved in, IBA; IEA (4):
- DIPK2A (divergent protein kinase domain 2A)
- PPP1R16B (protein phosphatase 1 regulatory subunit 16B)
- PTEN (phosphatase and tensin homolog)
- PTPN13 (protein tyrosine phosphatase non-receptor type 13)

Further genes annotated to more specific terms (117):
VAV1, FERMT2, ADRA2B, PHLDA3, PDPK1, PDGFB, AMBRA1, SH2B3, HPSE, TGFB1, PIP5KL1, NTRK3, HCST, ITGB1BP1, PDGFA, AXL, GFRAL, NKX3-1, DDR2, MFHAS1, OSM, THPO, LAMA1, ARRB2, GDF15,
IGF1, CCL19, CCL21, PLXNB1, ANGPT1, ENG, ERFE, SLC9D1, IL26, BANK1, TSC2, EGFR, DDR1, CCR7, INSR, STAMBP, EPHA8, EPHA7, LEMD2, TEK, ADRA2A, AGT, CALCR, MAZ, CBL,
CSF1R, RICTOR, DAG1, FLT1, USP49, FN1, IRS2, IGF1R, PTPRJ, F2R, PDGFC, JAK2, IGF2, MYOC, CD19, NOP53, WNT16, TGFB2, PIK3CB, DDIT3, PDGFD, WDR91, GAS6, NTRK1, NTF3,
THBS1, MSTN, IL1B, RTN4, PECAM1, EXTL3, INPP5K, MST1R, HBEGF, SEMA3E, MMP3, CCDC88A, PIK3AP1, VAV2, NEDD4, NGF, CSF3, TREM2, ADTRP, LEP, NTRK2, PDGFRB, RYK, SFRP5, INS,
EGF, HCLS1, PIK3R5, MAGI2, NHERF1, PIK3CG, PHLPP1, GPER1, PPP2CA, FGR, HGF, UNC5B, PINK1, F2RL1, PIK3IP1, GATA3, TWIST1

Identifier: GO:0051896
Synonyms: regulation of phosphatidylinositol 3-kinase signaling/protein kinase B signal transduction; regulation of PI3K-PKB/Akt pathway; regulation of PI3K/Akt signal transduction; regulation of PI3K/PKB signal transduction
Parent terms: is a regulation of intracellular signal transduction
Regulates: regulates phosphatidylinositol 3-kinase/protein kinase B signal transduction
Child terms with annotated genes: positive regulation of phosphatidylinositol 3-kinase/protein kinase B signal transduction (93); negative regulation of phosphatidylinositol 3-kinase/protein kinase B signal transduction (28)
